Organism: Homo sapiens
Source: Enrichr library Rare Diseases AutoRIF ARCHS4 Predictions
Set type: genes associated with a disease
Resource: https://amp.pharm.mssm.edu/geneshot/

Genes (200):
TAP1, XPO6, SPI1, RPS6KA1, IL10RA, ISY1-RAB43, LILRB2, TMEM127, MSN, FMNL1, NADK, WAS, ALOX5, CYBA, NRROS, RELB, PIK3R5, HCK, RASGRP2, SF1, WIPF1, RASA3, ANXA11, GMIP, KLF13,
WDTC1, ARHGAP9, NCF1C, IL17RA, NCKAP1L, MCL1, RASSF5, LRCH4, STAT5B, TMEM259, RELT, STXBP2, RNF166, HCLS1, PRMT2IP, LSP1, UNC13D, DENND1C, FGR, SUN2, ANAPC2, SYK, CYTH1, SIPA1, STAT6,
ELF4, ADCY7, ARHGAP45, MGAT1, HLA-B, SMAP2, UPF1, RHOG, VASP, TRIM25, STAT5A, MYO1F, TRAPPC14, MOB3A, ARHGAP27, LILRB3, NBEAL2, PBX2, HLA-A, CSNK1G2, PPP6R1, CORO7, CHST11, PPP1R18, VSIR,
ITGAX, NCF1, THEMIS2, TNFRSF1B, MYO1G, FAM53B, PPM1M, ADGRE5, ARHGEF18, ARRB2, MAP3K3, NFKB2, ZNF592, TMC6, FURIN, SHKBP1, GPSM3, ARHGAP30, TFEB, NOD2, SBNO2, DCAF15, EML3, LRP10, PLCB2,
RAPGEF1, TYK2, GRK2, ZYX, INPP5D, ARHGEF1, TNFRSF14, APBB1IP, RASAL3, IRF5, LCP2, UNC93B1, RIN3, NCF1B, LGALS9, TLN1, TTC7A, CCND3, HDAC7, PPP1R9B, NCF2, ATP2A3, PRKCD, KHNYN, CSF2RB,
MAPKAPK2, FBRS, AP5B1, CTDSP1, PTK2B, PIK3CD, TRAPPC10, HLA-E, MBNL1, IL4R, ARAP1, APOBR, PACS1, EFHD2, SASH3, UBA7, LYN, ELL, DOCK2, PARP10, TCIRG1, CSK, TNIP1, C11orf21, TEP1,
IKZF1, NCF4, LENG8, ARHGEF2, KDM2A, CYTH4, SEPTIN9, CCDC88B, FERMT3, ADAM8, DNM2, MYO9B, EHBP1L1, CLASRP, DENND4B, ABCA7, STX11, PARVG, WDR81, PLEKHO2, CD53, NUP210, GAK, LCP1, CD37,
NLRC5, ARHGAP4, REXO1, MYH9, SH3BP1, AKNA, MLLT6, OGFR, STK40, PTPN6, TMC8, DOK3, CORO1A, DOCK8, CRTC2, TBC1D2B, BTK, CMTR1, LAPTM5, GRK6, GNAI2, BCL3, RAB35, TGFB1, MAN2B1

Gene list: Acute megakaryoblastic leukemia
